Organism: Homo sapiens
Source: Harmonizome dataset Pathway Commons Protein-Protein Interactions
Set type: interacting protein
Association: protein-protein associations from low-throughput or high-throughput protein-protein interaction data
Measurement: association by data aggregation

Genes (527):
ABI1, ABR, ACAP2, ACSF2, ADRM1, AGK, AHSG, ANAPC7, ANKFY1, ANXA6, ANXA9, AP1S1, AP2A1, AP2A2, AP2B1, AP2M1, AP3B1, AP3D1, AP3M1, AP3S1, APPL2, ARAF, ARAP3, ARCN1, ARF6,
ARFGEF1, ARFGEF2, ARFRP1, ARHGAP1, ARHGAP17, ARHGAP18, ARHGAP8, ARHGEF1, ARHGEF10L, ARHGEF2, ARHGEF26, ARHGEF7, ARL15, ARL2, ARL5A, ARL6IP1, ARL8B, ATG3, ATP6V0C, ATP6V1A, ATP6V1B2, ATP6V1C2, ATP6V1D, ATP6V1E1, ATP6V1H,
ATR, ATXN2L, BAIAP2, BCAP31, BCLAF1, BIN1, BLOC1S1, BLOC1S2, BLOC1S4, BNIP1, BUB3, C1orf116, CAB39, CAD, CALM1, CALR, CASK, CCT6A, CDC23, CDC42, CDC42BPB, CDC42BPG, CDC42SE2, CDIPT, CDK1,
CDK11A, CDK5, CDV3, CHD8, CHEK1, CHMP6, CHP1, CIB1, CISD2, CKAP5, CLASP2, CLCN7, CLN5, CLPB, CLTA, COG3, COG4, COG5, COPB1, COPB2, COPE, COPZ1, CPLX1, CPSF7, CSNK1D,
CSNK2A2, CTSA, CUX1, DCAF7, DCTN2, DGKA, DGKQ, DHX8, DIAPH1, DNAJA2, DNM1L, DOCK1, DOCK5, DOCK9, DOP1B, DTNBP1, DUSP3, DUT, DYNC1I2, DYNC1LI1, DYNC1LI2, DYNLL1, DYNLRB1, DYRK1A, ECSIT,
EGFR, EHD1, EHD4, ELMO3, EPB41L2, EPB41L5, EPHB2, ERBB3, ERBIN, ERGIC1, ERGIC2, ERLIN2, EXOC1, EXOC2, EXOC3, EXOC4, EXOC5, EXOC6, EXOC7, EXOC8, EXPH5, FERMT1, FGD3, FGD4, FIG4,
FLII, FNBP1L, GADD45GIP1, GALC, GAPVD1, GBA1, GBF1, GDI2, GM2A, GNA11, GNAQ, GOLGA7, GOLIM4, GOLPH3, GOLPH3L, GOLT1B, GOPC, GOSR1, GOSR2, GPRC5A, GRTP1, GSK3B, GTPBP1, HAUS1, HAUS3,
HAX1, HGS, HIP1, HIP1R, HLA-B, HOOK1, HOOK2, HSPA1B, HTT, ILK, IRF9, IRS1, IST1, ITGB4, ITPK1, JAK1, KHDRBS1, KIF11, KIF5B, KLC1, KLC2, KLC4, KLF5, KNTC1, LAMP1,
LAMP2, LAMTOR3, LANCL1, LIN7C, LMNA, LRBA, LRCH1, LSG1, LYN, MAD2L1, MAP1S, MAP2K2, MAP2K3, MAP2K4, MAPK1, MAPK13, MAPK14, MAPK3, MAPK8, MAPKAPK2, MCM2, MFN2, MOB1B, MON2, MOSPD2,
MTCH1, MTOR, MVB12A, MVP, MYO6, MYOF, NAAA, NAGLU, NAPA, NAPG, NCAPG, NCSTN, NEDD1, NEK6, NEK9, NEU1, NF1, NF2, NHERF2, NIBAN2, NKIRAS2, NRAS, NSF, NUDC, OPA1,
OSBP, OSBPL11, OSBPL3, OSBPL8, OXSR1, PABPC1, PACSIN2, PCID2, PCTP, PCYOX1, PDCD4, PDS5A, PDS5B, PDZD8, PGAM5, PHLDA2, PHLDA3, PICK1, PIK3R1, PIK3R4, PITPNA, PITPNM1, PJA1, PLA2G4A, PLEK2,
PLEKHA1, PLEKHF2, PLIN3, PMF1, PPM1B, PPP1CA, PPP2R1B, PPP2R2A, PPT1, PRKAA1, PRKAB1, PRKAG1, PRKAR2A, PRKCA, PRKCB, PRKDC, PSAP, PSEN1, PSPC1, PTK2, PTK2B, PTP4A1, PTPN1, PTPN6, PTPN9,
RAB11FIP5, RAB13, RAB18, RAB1A, RAB1B, RAB20, RAB21, RAB25, RAB2A, RAB35, RAB3GAP2, RAB43, RAB5A, RAB5B, RAB7A, RAB8A, RAB9A, RABL2A, RAC1, RALA, RALB, RANBP1, RANGAP1, RAP1A, RAP1GDS1,
RAP2B, RB1, RBX1, REPS1, RHEB, RHOA, RHOF, RHOG, RHOT1, RHOT2, RIC8A, RIN1, RINT1, RMND1, ROCK1, RPL3, RPL4, RPS6KA1, RPS6KA3, RPS6KA4, RPS6KA5, RRAS, RRAS2, RSU1, RUFY1,
SACK1G, SACM1L, SCAMP1, SCAMP2, SCAMP3, SCAMP4, SCARB2, SCFD2, SCYL1, SDF4, SEC22B, SEC31A, SEC61A1, SEC61B, SEC61G, SEL1L, SELENBP1, SEPTIN10, SEPTIN11, SEPTIN2, SEPTIN7, SEPTIN8, SEPTIN9, SFT2D2, SGK3,
SH2D3A, SH3BP1, SH3GL2, SH3GLB1, SH3GLB2, SHD, SIGMAR1, SIK3, SKI, SKIL, SKP1, SLC25A12, SLC25A3, SLC25A5, SLC25A6, SLC30A9, SMAD1, SMAD2, SMAD3, SMAD4, SMAD9, SMC1A, SMC3, SMC4, SMURF2,
SNAP23, SNAP29, SNAPIN, SNF8, SNTB2, SNW1, SNX1, SNX12, SNX13, SNX14, SNX15, SNX17, SNX2, SNX27, SNX3, SNX4, SNX5, SNX6, SNX7, SNX8, SNX9, SPC25, SQOR, STAM, STARD7,
STAT1, STAT3, STAT5A, STAT5B, STAT6, STEAP3, STK38, STK39, STOML2, STX12, STX17, STX18, STX3, STX4, STX5, STX7, STXBP2, STXBP3, SYK, SYNJ2BP, TAGLN2, TAOK1, TAOK3, TAP1, TAP2,
TBC1D1, TBC1D10B, TBC1D15, TBC1D17, TBC1D4, TBC1D9B, TCP1, TELO2, TGFBRAP1, TJP2, TLN1, TM9SF1, TMED1, TNFAIP8, TNK1, TRAPPC3, TRAPPC4, TRAPPC5, TRIM28, TSC1, TSG101, TTC19, TTI1, TUBGCP2, TXLNA,
U2AF2, UBC, UNC93B1, URGCP, USE1, USO1, USP7, USP9X, VAC14, VAMP3, VAPA, VAPB, VASP, VAV2, VPS11, VPS16, VPS18, VPS25, VPS26A, VPS28, VPS29, VPS33A, VPS33B, VPS35, VPS36,
VPS37B, VPS39, VPS45, VPS51, VPS52, VRK1, VRK2, VTA1, WASH2P, WASHC4, WASHC5, WDFY1, WDFY3, WLS, WRNIP1, WWP2, XPO4, XPO7, XPOT, YIF1A, YKT6, YTHDF2, YY1, ZFPL1, ZFYVE9,
ZW10, ZWILCH

Gene list: LEMD3
LEM domain containing 3. This locus encodes a LEM domain-containing protein. The encoded protein functions to antagonize transforming growth factor-beta signaling at the inner nuclear membrane. Two transcript variants encoding different isoforms have been found for this gene. Mutations in this gene have been associated with osteopoikilosis, Buschke-Ollendorff syndrome and melorheostosis.[provided by RefSeq, Nov 2009] (NCBI Entrez Gene Database, 23592)
Link: http://www.ncbi.nlm.nih.gov/gene/23592
